D-aminoacyl-tRNA deacylase activity
Macaca mulatta, Gene Ontology annotations

Catalysis of the reaction: a D-aminoacyl-tRNA + H2O = a D-alpha-amino acid + a tRNA + H+.  Removal of a D-amino acid from a charged tRNA.

Identifier: GO:0051499
Parent terms: is a aminoacyl-tRNA deacylase activity
Child terms with annotated genes: D-tyrosyl-tRNA(Tyr) deacylase activity (3)
Aspect: molecular function
Evidence codes: IEA electronic annotation

Genes annotated directly (3):
- DTD1 (D-aminoacyl-tRNA deacylase 1): enables, IEA
- DTD2 (D-aminoacyl-tRNA deacylase 2): enables, IEA
- F7G164: enables, IEA
